# PKNOX2

Organism: Homo sapiens
Source: Harmonizome dataset MotifMap Predicted Transcription Factor Targets
Set type: transcription factor
Association: target gene-transcription factor associations predicted using known transcription factor binding site motifs
Measurement: association by computational motif search

PBX/knotted 1 homeobox 2. Homeodomain proteins are sequence-specific transcription factors that share a highly conserved DNA-binding domain and play fundamental roles in cell proliferation, differentiation, and death. PKNOX2 belongs to the TALE (3-amino acid loop extension) class of homeodomain proteins characterized by a 3-amino acid extension between alpha helices 1 and 2 within the homeodomain (Imoto et al., 2001 [PubMed 11549286]).[supplied by OMIM, Oct 2009] (NCBI Entrez Gene Database, 63876)

Genes (27):
ADAMTS14, ARB2A, ASB15, ASCL5, B3GALT2, CDC20, DLEU1, HOXD3, LGALSL, LHX9, LIMCH1, MAP3K13, MAPK8IP1, MBD6, MYLK2, POLR1H, PRKAR1A, R3HCC1, RB1, SREBF2, TEF, TMEM35A, TNFRSF19, USP15, WWC1,
ZBTB20, ZFHX4
